# 2-(p-Chlorobenzyl)isothiouronium chloride

Organism: Homo sapiens
Source: DSigDB
Evidence: ChEMBL activity

Targets (1):
- IDO1 (indoleamine 2,3-dioxygenase 1)
